Organism: Homo sapiens
Source: Enrichr library lncHUB lncRNA Co-Expression
Set type: genes whose expression correlates most with the named gene across public RNA-seq samples
Resource: https://amp.pharm.mssm.edu/lnchub/

Genes (100):
PRSS48, RO60, ATXN1, TVP23C, ANKRD36C, BLTP1, DIP2C-AS1, AGO3, POU5F2, MAK, GPR52, VPS13C, GPR82, ADAM20, PHC3, DNAH14, SPDYE16, ZNF460, INO80D, NHLRC2, ZNF717, VMP1, GPR18, ZNF678, SLC9C1,
ANKRD36B, TAS2R46, CDR1, GDAP2, USP45, ATAD2B, NUFIP2, TAS2R4, GCNT7, ZNF891, TAS2R13, DGKH, TAS2R50, ANKRD61, MON2, VPS13B, RBM12B, SPATA31G1, BRAF, SPDYE5, ZNF782, HAPSTR1, ZNF124, N4BP2L2, ZBTB37,
NEBL, ZBTB20, ZNF91, KRABD5, SFT2D2, UBN2, OR1L4, ANKAR, SPDYE1, REL, TAS2R31, LCOR, CHD2, WDPCP, KIAA0825, LPP, ELK4, CCDC7, CPLANE1, BIRC6, TNRC6B, OR1L6, RALGAPA1, ZBED6, PUS7L,
NFAT5, MBD5, TYW5, MAP3K2, TAS2R30, KMT2C, NOTCH2NLA, PLEKHA3, OCLM, WDR74, SHPRH, ZNF451, TAS2R19, KCNRG, ZDHHC21, PBOV1, ZNF484, GJA9, ANKRD36, C11orf65, DSPP, BRWD1, MYSM1, TAS2R3, RC3H1

Set: CREB3L2-AS1
